ZNF214 (zinc finger protein 214)
Homo sapiens, ChEA3, GTEx co-expression library

Content: the 300 genes whose expression follows the factor's most closely across GTEx samples

Co-expressed genes (300):
ZSCAN23 CEP290 GOPC ZNF311 ZNF268 ZNF665 DYNC2H1 IRAK1BP1 WDR35 UGDH-AS1 ZNF454 SPART-AS1 ZNF471 IFT81 ZMYM4 ZNF572 ZNF354C ZNF599 FKBP7 PABPC5 ZNF626 EVC TBC1D19 NME7 ZFP37
CPLANE1 SLC25A21-AS1 ZNF585B ZNF391 WDR19 TBCK YAE1 ZNF594 HEMK2 ZNF286A ZSCAN12 ZNF132 SUPT3H PRKD1 LCA5 DUBR GPX8 ZBED8 ZNF512 NEK9 IRS1 GLT8D1 NF1 ZSCAN26 CNTLN
ZNF225 BBS1 PCNX4 ZFP82 DTWD1 POGLUT2 ZZZ3 ZNF527 KLHL9 DROSHA CEP89 ZNF32-AS2 USP51 PCOLCE-AS1 DOCK7 ZNF618 ZNF790-AS1 BNC2 TMEM263 DCAF17 ZNF239 ZNF790 ICE2 TTC28 POLI
TCTN1 STXBP4 ZMYM1 NFATC4 BAZ1B ZNF280D ZNF501 SPEF2 DM1-AS NID2 TSHZ3 BBS7 ZNF112 CYTH1 ZNF660 FAM218A OLFML3 BNC2-AS1 PCDHGA7 SGCE EDA2R KRIT1 CLHC1 ZNF320 FKBP10
ZNF496 SPART ZNF300 GFOD3P RAB40A IFT46 BBS12 DCUN1D4 IFT38 U2SURP DCBLD2 COL6A1 ELP2 RHBDF2 ZNF175 HCG11 ZNF582 SPIN1 TYW3 NT5E ZNF337-AS1 TMEM184C TNPO1 NBEAL2 IPO9
NPHP3 DPY19L4 FKTN PCDH18 TRPC1 GNPDA2 GPALPP1 SIX5 SKIDA1 CCBE1 SPIN3 SLC2A10 ZSCAN20 ZKSCAN7 JRKL EFEMP2 RPGRIP1L TMEM98 DNM3OS GLT8D2 MLH3 PIBF1 TCEAL9 INTU RBM43
NECTIN3 EXT2 RASSF8 RCN1 TRIM68 PCDHGB4 ATXN2 ARSK SOCS5 MORF4L2 ZNF135 ZNF528 TENM3 RAB34 PRIMPOL MIPOL1 MPHOSPH8 ZFP28 ERLIN2 ZNF559 GAS6-DT WWC2 ARMCX1 SEC31A ZNF177
TCEAL4 GLG1 ZNF334 ZNF502 ARMCX2 UTP14C FUBP3 TRAM2 FAM86B1 ZNF260 CYP2U1 MIR199A2 NOD2 BBS10 CHST14 ZBTB26 PCNP LINC02102 ZNF568 STX2 ZNF644 ZNF627 TAF1A PCDHGA6 RECK
EXTL2 IFT56 ZFP2 TMEM200B ZNF37A TMEM267 DHFR2 OSTF1 ZNF514 TCF12 SENP6 RBM12B ZNF197 EHBP1 EIF2AK4 SRGAP1 MARK2 TXNDC15 CFAP418 SLC24A1 ZNF605 TTC8 ZBTB7B TNRC6A SH3BP1
TET1 CDH11 MSH6 ZNF32-AS1 LINC02268 SH3BP2 SLC38A6 EVC2 TMX3 TCTN2 GATAD1 GANAB C19orf44 RYK GEMIN8 HECTD2 TUBA4A SEC24B-AS1 UNC119B LATS1 KIAA1586 SYTL4 ZFTA DNAJC13 LAYN
GRK2 CCDC122 TMEM8B CKMT2-AS1 TOGARAM1 P3H4 KRABD4 ZNF221 DEF6 SOX12 MXRA8 ZNF583 TTC14 ZNF610 YY2 CEP120 DNM2 BBS4 ZBTB12 CCDC66 CGGBP1 TIGD7 ZNF737 HECA COL5A1
HTR7P1 ADGRA2 VGLL3 ZNF491 TCTN3 RBM45 SUCLG2-DT FAP ZNF470 PDGFRA MIR100HG ARHGAP27 ZFP62 GAS1RR MTX3 MACROH2A1 ADAP2 CALU DYNC2LI1 HP1BP3 MOSMO ADAMTSL1 ARMCX4 BICC1 KANSL1L
